PMC8759131-advancesADV2021004469-suppl2.xlsx-Table S1-Supplementary Table 1 Differentially Expressed Genes Post Knockout Of MEF2D In MOLM-13 AML Cells MEF2D
Homo sapiens, Enrichr library Rummagene transcription factors

Study: PMC8759131
Set type: gene sets mined from supplementary tables of open-access papers
Resource: https://rummagene.com/

Genes (710):
ABHD14A, ABI2, ABTB2, ACVR1, ACVRL1, ADA, ADAP2, ADCY3, ADCY9, ADGRA2, ADGRG3, ADRB1, AGA, AGAP1, AGRN, AGT, AGTRAP, AHR, AIG1, AKAP13, AKR1B1, ALAS1, ALCAM, ALDOC, ALOX5,
ALOX5AP, AMPD3, ANKRD22, ANKRD33B, ANO7, ANPEP, ANXA1, ANXA2, ANXA2P2, ANXA6, AOAH, AP5B1, APBA2, APMAP, APOBEC3B, APOBEC3D, APOBEC3F, APOBEC3G, APOBEC3H, ARAP3, ARHGAP18, ARHGAP33, ARHGEF10, ARHGEF3, ARL4A,
ARRDC3, ARRDC4, ARSA, ARTN, ASB7, ASIC1, ASPNAT, ASRGL1, ATP10A, ATP13A2, ATP1A3, ATP6V1C2, ATP8B2, ATP8B3, AXL, B2M, B3GNT7, B4GALT5, BAG3, BASP1, BCL7A, BEGAIN, BMP2, BMP8A, BMP8B,
BPI, BST1, BTG2, CACNA2D3, CACNB3, CALHM2, CALR, CAMK2D, CBS, CBX2, CCDC102A, CCDC154, CCDC159, CCDC88B, CCNA1, CCND2, CCNG2, CCR1, CCR2, CD101, CD177, CD180, CD320, CD38, CD3D,
CD44, CD47, CD53, CD74, CD82, CD86, CD9, CDA, CDC42EP2, CDC42EP3, CDC42EP4, CDH24, CDK2AP2, CDKN1A, CEACAM3, CEACAM4, CEBPE, CEP170B, CEP70, CES1, CES1P1, CETN2, CFLAR, CHI3L1, CHID1,
CHPT1, CHRNA6, CHST2, CIBAR1, CILP2, CKB, CLASP2, CLDND1, CLEC11A, CLEC12A, CLEC2D, CLIC4, CNIH4, CNST, CNTLN, COL18A1, COL23A1, COL27A1, COL9A3, COLQ, CORO2A, CPM, CPNE5, CPNE7, CPNE8,
CPQ, CPT1A, CRACR2B, CREB3L2, CRELD2, CRTC3, CSF1R, CSF3R, CSPG4, CST7, CTSA, CTSD, CTSG, CTSH, CTSL, CTSV, CUEDC1, CUX2, CX3CR1, CXCR2, CXCR3, CYBA, CYBB, CYFIP2, CYP2S1,
CYP4F3, CYRIA, CYSLTR1, CYTIP, DDN, DDOST, DENND11, DENND3, DEPP1, DERL3, DGKG, DHRS9, DIP2B, DIRAS1, DIXDC1, DLGAP4, DLL1, DLX1, DLX2, DMXL2, DNAJC5B, DNM1, DOCK6, DOK3, DOP1B,
DPYSL2, DTNA, DTX4, DUSP16, DUSP7, DYNLT5, DZANK1, EAF2, ECM1, EDEM2, EEF1A2, EGR1, EGR2, EHD1, ELANE, ELOVL3, EMID1, EMP1, ENO2, ENPP2, ENTPD7, EPHB3, ERP29, EVI2A, F13A1,
FADS1, FADS3, FAH, FAM110B, FAM117B, FAM124A, FBXO17, FCER2, FCMR, FCN1, FCN2, FERMT1, FEZ1, FGD2, FGL2, FGR, FHIP1B, FKBP2, FKBP7, FLOT2, FLT3, FNDC3B, FOLR2, FOLR3, FOSL2,
FOXA1, FRMD3, FSCN1, FUT7, FXYD5, FYN, GADD45A, GAL, GALNS, GANC, GAPT, GAS2L1, GAS6, GBE1, GBP1, GBP2, GBP3, GCA, GDF11, GGH, GGT5, GHRL, GIPC1, GIPC3, GLB1,
GLIPR1, GLIPR2, GLRX, GLUL, GM2A, GMPPA, GNB5, GNE, GPC3, GPD2, GPR160, GPR18, GPR183, GPR65, GPR85, GPRIN1, GRAMD1B, GRB10, GSG1, GUSB, GXYLT2, GYG1, GYPC, H2AC4, H2AC8,
H2BC13, H2BC5, H6PD, HBEGF, HDAC4, HDAC7, HDAC9, HERPUD1, HGSNAT, HK1, HK3, HLA-DRA, HLX, HNMT, HP, HPR, HRH4, HSP90B1, HSP90B2P, HSPA4L, HSPA5, HSPBAP1, HYOU1, ICAM5, ID1,
IER3, IFI27, IFI27L1, IFI27L2, IFT57, IGF1R, IGFBP4, IGLL1, IGLL5, IL10RA, IL15RA, IL1RN, IL4I1, IL7R, INHBA, IRAG2, IRF7, IRF8, IRS2, ITGA7, ITGAX, ITGB5, ITGB7, ITPR3, JAML,
JDP2, JUP, KANK2, KBTBD7, KBTBD8, KCNC3, KCNN4, KCTD12, KCTD17, KIF3C, KIFC3, KLF2, KLF4, KLF5, KYNU, LAPTM5, LDLR, LGALS12, LGALS2, LILRA1, LILRA2, LILRA3, LILRA4, LILRA6, LILRB1,
LILRB2, LILRB5, LIN7A, LIPM, LMAN2, LPCAT2, LPIN1, LPXN, LRG1, LRPAP1, LRRC8C, LSP1, LY86, LY9, MAMDC4, MANBA, MANF, MAP3K10, MAP3K8, MARCHF3, MCEE, MCEMP1, MCU, MCUB, MEGF9,
MEX3A, MGAT4A, MGLL, MILR1, MISP3, MLC1, MNDA, MORN2, MOV10, MPC1, MPEG1, MPO, MPP3, MRAS, MRC2, MRPL33, MS4A3, MS4A4A, MS4A4E, MSRB1, MSRB3, MTARC1, MTMR11, MVP, MYBPH,
MYDGF, NBEAL2, NCF1, NCF1B, NCF1C, NCKAP5L, NCS1, NDRG2, NECTIN1, NEIL3, NFAM1, NFE2, NFIL3, NIBAN2, NID1, NINJ1, NIPSNAP1, NLRP1, NMB, NMNAT3, NOG, NOL4L, NPC2, NQO1, NQO2,
NUCB2, NXF3, OCSTAMP, OFD1, OGFRL1, OLIG2, OMA1, ORM1, ORM2, OSBPL5, OSCAR, P2RX7, P4HB, PACS1, PACSIN3, PADI4, PAG1, PAPSS1, PCBP3, PCDHGC3, PCNX2, PDE4A, PDE4B, PDE4D, PDIA3,
PDIA4, PDIA5, PDIA6, PDZD7, PEA15, PFKFB4, PGM1, PHKA1, PHLPP1, PIGC, PIGT, PIGU, PIK3IP1, PIM1, PINK1, PITX1, PKIB, PLA2G12A, PLA2G4C, PLAC8, PLB1, PLD1, PLD4, PLEKHA3, PLEKHG2,
PLEKHO1, PLXNA1, PMAIP1, PMP22, POU2F2, PPARD, PPIB, PPP1R3G, PRAM1, PRCP, PRDM8, PRDX5, PRG2, PRG3, PRICKLE1, PRKAR2B, PRNP, PROCR, PRR5L, PRRT4, PRSS57, PRTN3, PSTPIP1, PTGER4, PTGIR,
PTK2, PTP4A3, PTPRE, PXN, PYGL, PYHIN1, QPCT, QSOX1, RAB13, RAB32, RAB44, RAB6B, RASGRP2, RBM47, RET, RFLNB, RFX2, RGCC, RHOB, RHOBTB2, RHOC, RHPN1, RIOX2, RNASE1, RNASE2,
RNASE3, RNASE6, RNASEH2C, RNASET2, ROGDI, ROPN1L, RPGR, RPN2, RRAGB, RTN4RL2, RUSC2, RXFP1, S100A10, S100A11, S100A4, S100A8, S100A9, S1PR3, S1PR5, SAV1, SCAMP5, SCPEP1, SDF2L1, SEC11A, SEC11C,
SEL1L3, SEPTIN5, SERF2, SERINC2, SERPINB1, SERPINB10, SERPINB2, SERPINH1, SESN3, SFXN3, SFXN5, SH2D3C, SHANK1, SHISA2, SHOX2, SIMC1, SIRPB1, SIRPG, SKA1, SLC15A3, SLC22A4, SLC26A2, SLC27A1, SLC2A14, SLC2A3,
SLC2A5, SLC2A6, SLC2A8, SLC37A2, SLC39A14, SLC41A1, SLC43A3, SLC48A1, SLC49A4, SLC6A6, SLC75A1, SLC7A11, SLC7A2, SLC8B1, SMIM10L1, SMPDL3A, SMYD3, SNX33, SOAT1, SOCS3, SORT1, SPATA13, SPINDOC, SPNS3, SPON2,
SRD5A1, SRGN, STAP1, STARD8, STK39, STON1, STON1-GTF2A1L, STX1B, SUCO, SYNJ2, SYT3, SYTL1, TBC1D10C, TBC1D4, TBC1D8, TEAD3, TEC, TENT5A, TENT5C, TERT, TESC, TFR2, THBD, THBS4, THEMIS2,
TIFAB, TLR2, TLR6, TM7SF3, TMED3, TMED9, TMEM117, TMEM154, TMEM216, TMEM221, TMEM255B, TMEM38A, TMEM45A, TMEM87A, TNF, TNNT1, TP53INP2, TPM4, TPP1, TRAF3IP3, TREM2, TRIB1, TRIM16, TRIM16L, TRIM9,
TRIP10, TRNP1, TSPAN14, TSPAN32, TSPAN33, TSPOAP1, TUBA4A, TYRO3, UBA7, UGCG, UGGT1, ULK1, UPK3A, VAT1, VAT1L, VCAN, VILL, VIM, VIT, WASF1, WNT10B, WNT7B, ZDHHC14, ZDHHC2, ZDHHC3,
ZFP36, ZFP92, ZFR, ZFTA, ZNF286A, ZNF286B, ZNF503, ZNF618, ZNF703, ZNF784
